Organism: Homo sapiens
Source: Harmonizome dataset HMDB Metabolites of Enzymes
Set type: metabolite
Association: protein-metabolite associations by manual literature curation
Measurement: association by literature curation

Genes (42):
PLA2G5, NAPEPLD, PLA2G2E, PLD1, PLSCR1, PLA2G2F, ATP11A, ATP11B, PLD2, PLA2G6, PLA2G4A, ATP8A1, PLA2G3, PLSCR4, PLA2G12B, ABHD4, PLA2G10, PLA2G2D, ATP8B4, PLD3, ATP9A, PLSCR3, ATP10B, PLSCR5, PLSCR2,
SELENOI, PLTP, PLA2G1B, PEBP1, ATP8B1, ATP8A2, PLD4, PEMT, ATP10A, ATP11C, PLA2G4B, CEPT1, PISD, PEBP4, ATP8B2, ATP10D, ATP8B3

Gene set: PE(20:1(11Z)/20:4(8Z,11Z,14Z,17Z))
Link: http://www.hmdb.ca/metabolites/HMDB09268
